Structure: greater sac parietal mesothelium
Species: Mus musculus
Database: Alliance of Genome Resources curated wild-type expression
Identifier: EMAPA:16888
Parent terms: is a peritoneum parietal mesothelium; part of greater sac mesothelium
Aspect: anatomical structure

Genes expressed here (2):
- Muc16 (mucin 16): (TS24, RNA in situ) PMID:18637025
- Fap (fibroblast activation protein): (TS23, RNA in situ) PMID:21267068
